glucosylceramidase activity
Arabidopsis thaliana, Gene Ontology annotations

Catalysis of the reaction: D-glucosyl-N-acylsphingosine + H2O = D-glucose + N-acylsphingosine.

Identifier: GO:0004348
Parent terms: is a glycosylceramidase activity
Aspect: molecular function
Evidence codes: IDA direct assay; IEA electronic annotation

Genes annotated directly (4):
- AT1G33700 (Beta-glucosidase, GBA2 type family protein): enables, IDA PMID:39843213; IEA
- AT3G24180 (Beta-glucosidase, GBA2 type family protein): enables, IEA
- AT4G10060 (Beta-glucosidase, GBA2 type family protein): enables, IDA PMID:31819005; IDA PMID:39843213; IEA
- AT5G49900 (Beta-glucosidase, GBA2 type family protein): enables, IEA
